Organism: Drosophila melanogaster
Source: Gene Ontology annotations
Aspect: biological process
Evidence codes: IBA biological aspect of ancestor; IEA electronic annotation; ISS sequence or structural similarity

Genes annotated directly (3):
- Nup54 (Nucleoporin 54kD): involved in, ISS
- milt (milton): involved in, IBA
- HPS4 (Hermansky-Pudlak Syndrome 4): involved in, IBA

Genes annotated directly: involved in, IEA (5):
CG13426, CG8860, Sec61gamma, Tom20, tomboy20

Further genes annotated to more specific terms (70):
CG30094, CG17197, Sgt, Nacalpha, CG17075, CG5742, Rab6, Su(dx), TRAM, app, dor, lt, CG5885, SrpRalpha, Spase22-23, Sec63, CG17195, Srp19, Srp54k, Sec61beta, Xport-A, Dnz1, Vps13B, Trp1, Sil1,
CG4956, CG17287, 7SLRNA:CR42652, Pi3K59F, gNacalpha, Spase12, CG18810, Mon1, Vsp37A, Srp14, g, CG4676, Spase25, Srp9, SrpRbeta, sau, Vps37B, CG17196, Vps15, Lerp, CG10344, Sec71, CG1407, CG5196, CG13029,
CG4483, CG12795, mon2, Sec61alpha, car, Vps8, Srp68, Vps13, Rep, CG5447, p, CG7215, Uvrag, CG17198, 7SLRNA:CR32864, boca, CG8314, Srp72, RabGGTb, cora

GO term: protein targeting
The process of targeting specific proteins to particular regions of the cell, typically membrane-bounded subcellular organelles. Usually requires an organelle specific protein sequence motif.
Identifier: GO:0006605
Parent terms: is a establishment of protein localization
Child terms with annotated genes: protein targeting to membrane (51); protein targeting to vacuole (17); protein targeting to ER (28); protein targeting to Golgi apparatus (2)
